# Fanconi anemia

Organism: Mus musculus
Source: Rat Genome Database disease ontology annotations
Evidence codes: IAGP association of genotype and phenotype; ISO sequence orthology

A congenital hypoplastic anemia characterized by progressive pancytopenia with bone marrow failure, variable congenital malformations and predisposition to develop hematological or solid tumors. It is a result of a genetic defect in a cluster of proteins responsible for DNA repair.

Genes annotated directly (30):
- Brca2 (breast cancer 2, early onset): ISO from ClinVar PMID:11030417; ISO from ClinVar PMID:11185744 | susceptibility, ISO PMID:12065746
- Fancb (Fanconi anemia, complementation group B): ISO from ClinVar PMID:15502827
- Flt3l (FMS-like tyrosine kinase 3 ligand): ISO PMID:7492765
- Prf1 (perforin 1 (pore forming protein)): ISO PMID:21542827
- Aopep (aminopeptidase O): ISO from ClinVar PMID:08103176
- Fancd2 (Fanconi anemia, complementation group D2): ISO from ClinVar PMID:11239453; ISO PMID:11239453; ISO from CTD PMID:14667412; 1 more
- Fancg (Fanconi anemia, complementation group G): ISO from ClinVar PMID:09806548; ISO from CTD PMID:10807541
- Gstt1 (glutathione S-transferase, theta 1): treatment, ISO PMID:16173971
- Fancm (Fanconi anemia, complementation group M): ISO from CTD PMID:16116422; ISO from ClinVar PMID:16199547
- Rad51c (RAD51 paralog C): ISO from CTD PMID:20400963
- Usp1 (ubiquitin specific peptidase 1): IAGP from MouseDO
- Mx1 (MX dynamin-like GTPase 1): ISO from CTD PMID:9389754
- Il10 (interleukin 10): ISO PMID:24021704
- Fancl (Fanconi anemia, complementation group L): IAGP from MouseDO; ISO from CTD PMID:12973351; ISO from ClinVar PMID:12973351; 1 more
- Fancf (Fanconi anemia, complementation group F): ISO from ClinVar PMID:10615118
- Fance (Fanconi anemia, complementation group E): ISO from ClinVar PMID:11001585
- Zfp276 (zinc finger protein (C2H2 type) 276): ISO from ClinVar PMID:10090479
- Fanci (Fanconi anemia, complementation group I): ISO from ClinVar PMID:15477547; ISO from ClinVar PMID:16199547; ISO PMID:26590883
- Brip1 (BRCA1 interacting protein C-terminal helicase 1): ISO from ClinVar PMID:16116421; ISO from CTD PMID:20639400; ISO from ClinVar PMID:25741868
- Spata2l (spermatogenesis associated 2-like): ISO from ClinVar PMID:11091222
- Fancc (Fanconi anemia, complementation group C): ISO from ClinVar PMID:08103176; ISO PMID:16429406; ISO from CTD PMID:22482891 | onset, ISO PMID:11110674
- Ankrd11 (ankyrin repeat domain 11): ISO from ClinVar PMID:28492532
- Polg (polymerase (DNA directed), gamma): ISO from ClinVar; ISO from ClinVar PMID:25741868; ISO from ClinVar PMID:28492532
- Gstm1 (glutathione S-transferase, mu 1): disease progression, ISO PMID:16173971
- Slx4 (SLX4 structure-specific endonuclease subunit): ISO from ClinVar PMID:16199547; ISO from CTD PMID:21240275
- Rfwd3 (ring finger and WD repeat domain 3): ISO from ClinVar PMID:25741868
- Fancd2os (Fancd2 opposite strand): ISO from ClinVar PMID:11239453
- Fanca (Fanconi anemia, complementation group A): ISO from ClinVar PMID:08896563; ISO PMID:12827451; ISO PMID:15523645; 1 more | disease progression, ISO PMID:11110674
- Tnf (tumor necrosis factor): ISO from CTD PMID:22628295; ISO PMID:24021704; ISO PMID:8438880
- Ifng (interferon gamma): ISO PMID:24021704

Further genes annotated to more specific terms (13):
- Ube2t (ubiquitin-conjugating enzyme E2T)
- Xrcc2 (X-ray repair complementing 2)
- Faap100 (Fanconi anemia core complex associated protein 100)
- Rad51 (RAD51 recombinase)
- Vrk2 (vaccinia related kinase 2)
- Mad2l2 (MAD2 mitotic arrest deficient-like 2)
- Dclre1b (DNA cross-link repair 1B)
- Ercc4 (excision repair cross-complementing rodent repair deficiency, complementation group 4)
- Zfp469 (zinc finger protein 469)
- Brca1 (breast cancer 1, early onset)
- Hira (histone cell cycle regulator)
- Pex5 (peroxisomal biogenesis factor 5)
- Palb2 (partner and localizer of BRCA2)

Identifier: DOID:13636
Synonyms: Fanconi's anaemia; Fanconi's anemia; Fanconi anaemia; Fanconi anemias; Fanconi hypoplastic anemia; Fanconi pancytopenia
Parent terms: is a congenital hypoplastic anemia; is a DNA Repair-Deficiency Disorders
Child terms with annotated genes: Fanconi anemia complementation group W (1); Fanconi anemia complementation group S (1); Fanconi anemia complementation group V (1); Fanconi anemia complementation group T (2); Fanconi anemia complementation group L (1); Fanconi anemia complementation group D2 (3); Fanconi anemia complementation group E (1); Fanconi anemia complementation group U (1); Fanconi anemia complementation group G (1); Fanconi anemia complementation group C (3); Fanconi anemia complementation group F (1); Fanconi anemia complementation group D1 (1); Fanconi anemia complementation group R (1); Fanconi anemia complementation group I (1); Fanconi anemia complementation group P (1); Fanconi anemia complementation group Q (1); Fanconi anemia complementation group N (1); Fanconi anemia complementation group A (11); Fanconi anemia complementation group O (1); Fanconi anemia complementation group J (1); Fanconi anemia complementation group B (1); Fanconi anemia complementation group X (1)
